Organism: Danio rerio
Source: Alliance of Genome Resources disease annotations
Evidence codes: IEA electronic annotation

Associated genes (13):
- mhc2dgb (major histocompatibility complex class II DGB gene): implicated via orthology, IEA based on HLA-DQB1 (Hsa), HLA-DRB1 (Hsa)
- mhc2dbb (major histocompatibility complex class II DBB gene): implicated via orthology, IEA based on HLA-DQB1 (Hsa), HLA-DRB1 (Hsa)
- cftr (CF transmembrane conductance regulator): implicated via orthology, IEA based on CFTR (Hsa)
- mhc2dcb (major histocompatibility complex class II DCB gene): implicated via orthology, IEA based on HLA-DQB1 (Hsa), HLA-DRB1 (Hsa)
- mbl2 (mannose binding lectin 2): implicated via orthology, IEA based on MBL2 (Hsa)
- tnfrsf1a (tumor necrosis factor receptor superfamily, member 1a): implicated via orthology, IEA based on TNFRSF1A (Hsa)
- mhc2dab (major histocompatibility complex class II DAB gene): implicated via orthology, IEA based on HLA-DQB1 (Hsa), HLA-DRB1 (Hsa)
- hbl1 (hexose-binding lectin 1): implicated via orthology, IEA based on MBL2 (Hsa)
- ighd (immunoglobulin heavy constant delta): marker via orthology, IEA based on IGHE (Hsa)
- tlr9 (toll-like receptor 9): implicated via orthology, IEA based on TLR9 (Hsa)
- hbl2 (hexose-binding lectin 2): implicated via orthology, IEA based on MBL2 (Hsa)
- mhc2d8.45b1 (major histocompatibility complex class II d8.45b1): implicated via orthology, IEA based on HLA-DQB1 (Hsa), HLA-DRB1 (Hsa)
- hbl4 (hexose-binding lectin 4): implicated via orthology, IEA based on MBL2 (Hsa)

Disease: allergic bronchopulmonary aspergillosis
An aspergillosis that involves an allergic reaction due to the spores of Aspergillus moulds (A. fumigatus), which colonizes the mucus in the airways causing inflammation. The disease has symptom cough, has symptom wheezing and has symptom fever.
Identifier: DOID:13166
Synonyms: allergic bronchopulmonary aspergilloses; pulmonary aspergillus disease
Parent terms: is a invasive aspergillosis; is a respiratory allergy
